Organism: Homo sapiens
Source: Harmonizome dataset HMDB Metabolites of Enzymes
Set type: metabolite
Association: protein-metabolite associations by manual literature curation
Measurement: association by literature curation

Genes (34):
- LIPA (lipase A, lysosomal acid type)
- DGAT1 (diacylglycerol O-acyltransferase 1)
- CES1 (carboxylesterase 1)
- MOGAT1 (monoacylglycerol O-acyltransferase 1)
- APOA1 (apolipoprotein A1)
- LIPE (lipase E, hormone sensitive type)
- CEL (carboxyl ester lipase)
- CPT1B (carnitine palmitoyltransferase 1B)
- APOC3 (apolipoprotein C3)
- APOE (apolipoprotein E)
- CPT2 (carnitine palmitoyltransferase 2)
- CPT1A (carnitine palmitoyltransferase 1A)
- APOB (apolipoprotein B)
- CETP (cholesteryl ester transfer protein)
- MGLL (monoglyceride lipase)
- MOGAT2 (monoacylglycerol O-acyltransferase 2)
- PNPLA4 (patatin like domain 4, phospholipase and triacylglycerol lipase)
- PNLIPRP2 (pancreatic lipase related protein 2 (gene/pseudogene))
- P4HB (prolyl 4-hydroxylase subunit beta)
- MOGAT3 (monoacylglycerol O-acyltransferase 3)
- APOA5 (apolipoprotein A5)
- MTTP (microsomal triglyceride transfer protein)
- PLB1 (phospholipase B1)
- SLC27A1 (solute carrier family 27 member 1)
- APOA4 (apolipoprotein A4)
- LIPC (lipase C, hepatic type)
- LIPG (lipase G, endothelial type)
- CD36 (CD36 molecule (CD36 blood group))
- DGAT2 (diacylglycerol O-acyltransferase 2)
- LIPF (lipase F, gastric type)
- PNLIPRP1 (pancreatic lipase related protein 1)
- PNLIP (pancreatic lipase)
- PNPLA3 (patatin like domain 3, 1-acylglycerol-3-phosphate O-acyltransferase)
- LPL (lipoprotein lipase)

Set: TG(22:2(13Z,16Z)/18:3(9Z,12Z,15Z)/o-18:0)
Link: http://www.hmdb.ca/metabolites/HMDB54580
